THOC2
Homo sapiens, miEAA, NPInter mature

microRNAs (46):
hsa-miR-885-3p, hsa-miR-374a-3p, hsa-miR-30a-3p, hsa-miR-139-3p, hsa-miR-548l, hsa-miR-107, hsa-miR-545-3p, hsa-miR-3163, hsa-miR-487b-3p, hsa-miR-200a-3p, hsa-miR-549a-3p, hsa-miR-146b-5p, hsa-miR-891b, hsa-miR-548n, hsa-miR-502-3p, hsa-miR-146a-3p, hsa-miR-3157-5p, hsa-miR-548x-3p, hsa-miR-200a-5p, hsa-miR-103a-2-5p, hsa-miR-7153-5p, hsa-miR-1277-3p, hsa-miR-196a-3p, hsa-miR-218-1-3p, hsa-miR-30b-3p,
hsa-miR-1180-3p, hsa-miR-101-3p, hsa-miR-155-3p, hsa-miR-501-3p, hsa-miR-183-3p, hsa-miR-494-3p, hsa-miR-19a-3p, hsa-miR-30d-3p, hsa-miR-1249-3p, hsa-miR-30e-3p, hsa-miR-19b-1-5p, hsa-miR-125b-2-3p, hsa-miR-4289, hsa-miR-655-3p, hsa-miR-30c-1-3p, hsa-miR-3065-3p, hsa-miR-491-3p, hsa-miR-144-3p, hsa-miR-877-3p, hsa-miR-582-3p, hsa-miR-141-3p
